# IL1RN

Organism: Homo sapiens
Source: Harmonizome dataset Pathway Commons Protein-Protein Interactions
Set type: interacting protein
Association: protein-protein associations from low-throughput or high-throughput protein-protein interaction data
Measurement: association by data aggregation

interleukin 1 receptor antagonist. The protein encoded by this gene is a member of the interleukin 1 cytokine family. This protein inhibits the activities of interleukin 1, alpha (IL1A) and interleukin 1, beta (IL1B), and modulates a variety of interleukin 1 related immune and inflammatory responses. This gene and five other closely related cytokine genes form a gene cluster spanning approximately 400 kb on chromosome 2. A polymorphism of this gene is reported to be associated with increased risk of osteoporotic fractures and gastric cancer. Four alternatively spliced transcript variants encoding distinct isoforms have been reported. [provided by RefSeq, Jul 2008] (NCBI Entrez Gene Database, 3557)

Genes (4):
TERF2IP IL1R2 IL1R1 POT1

Link: http://www.ncbi.nlm.nih.gov/gene/3557
